Organism: Homo sapiens
Source: miEAA, NPInter precursor

microRNAs (1):
hsa-mir-194-2

microRNA set: NONHSAG038892
